Set: transcription initiation at RNA polymerase II promoter
Species: Homo sapiens
Database: Harmonizome dataset GO Biological Process Annotations 2023
Description: Any process involved in the assembly of the RNA polymerase II preinitiation complex (PIC) at an RNA polymerase II promoter region of a DNA template, resulting in the subsequent synthesis of RNA from that promoter. The initiation phase includes PIC assembly and the formation of the first few bonds in the RNA chain, including abortive initiation, which occurs when the first few nucleotides are repeatedly synthesized and then released. Promoter clearance, or release, is the transition between the initiation and elongation phases of transcription. (Gene Ontology, GO_0006367)
Link: http://amigo.geneontology.org/amigo/term/GO_0006367
Set type: biological process
Association: gene-biological process associations from curated gene annotations
Measurement: association by literature curation

Genes (77):
CCNH, CDK7, CDK9, DR1, E2F2, E2F3, ELOA, ELOB, ELOC, ERCC3, ESR1, GTF2A1, GTF2A2, GTF2B, GTF2E1, GTF2E2, GTF2F1, GTF2F2, GTF2H2, LOC102723526, LOC391742, LOC391746, LOC646066, LOC646103, MAZ,
MED1, MED10, MED11, MED14, MED15, MED16, MED17, MED18, MED19, MED20, MED21, MED22, MED23, MED26, MED27, MED28, MED29, MED30, MED31, MED4, MED6, MED7, MED8, MED9, PAAF1,
POLR2D, POLR2G, POLR2I, PPARGC1A, TAF1, TAF10, TAF11, TAF11L11, TAF11L12, TAF11L13, TAF11L14, TAF11L9, TAF12, TAF13, TAF1L, TAF2, TAF3, TAF4, TAF4B, TAF5, TAF6, TAF6L, TAF7, TAF7L, TAF8,
TAF9, TBP
